ciliopathy-IFT74
Homo sapiens, GenCC gene-disease validity submissions

Identifier: MONDO:1060191

Genes (1):
- IFT74 (intraflagellar transport 74): definitive (autosomal recessive, ClinGen) PMID:27486776 PMID:33531668
